# positive regulation of potassium ion import across plasma membrane

Organism: Mus musculus
Source: Gene Ontology annotations
Aspect: biological process
Evidence codes: IBA biological aspect of ancestor; IEA electronic annotation; IMP mutant phenotype; ISO sequence orthology

Any process that activates or increases the frequency, rate or extent of potassium ion import across the plasma membrane.

Genes annotated directly (6):
- Stk39 (serine/threonine kinase 39): involved in, ISO; IEA
- Rapgef3 (Rap guanine nucleotide exchange factor (GEF) 3): involved in, ISO
- Atp1b1 (ATPase, Na+/K+ transporting, beta 1 polypeptide): involved in, IEA; ISO
- Atp1b3 (ATPase, Na+/K+ transporting, beta 3 polypeptide): involved in, IEA; ISO
- Atp1b2 (ATPase, Na+/K+ transporting, beta 2 polypeptide): involved in, IEA; ISO
- Ank2 (ankyrin 2, brain): acts upstream of, IMP PMID:19805355; ISO | involved in, IMP (occurs in heart) PMID:20610380

Genes annotated directly: involved in, IBA (4):
- Wnk4 (WNK lysine deficient protein kinase 4)
- Wnk3 (WNK lysine deficient protein kinase 3)
- Wnk1 (WNK lysine deficient protein kinase 1)
- Wnk2 (WNK lysine deficient protein kinase 2)

Identifier: GO:1903288
Synonyms: positive regulation of potassium import; positive regulation of potassium ion uptake; up regulation of potassium import; up regulation of potassium ion import; up regulation of potassium ion uptake; up-regulation of potassium import
Parent terms: is a positive regulation of potassium ion transmembrane transport; is a regulation of potassium ion import
Regulates: positively regulates potassium ion import across plasma membrane
